Organism: Mus musculus
Source: MSigDB 2026.2.Mm, Mammalian Phenotype Ontology

Members (20):
- Dkc1 (dyskeratosis congenita 1, dyskerin)
- Spta1 (spectrin alpha, erythrocytic 1)
- Fut8 (fucosyltransferase 8)
- Pecam1 (platelet/endothelial cell adhesion molecule 1)
- Psen2 (presenilin 2)
- Wwtr1 (WW domain containing transcription regulator 1)
- Phf14 (PHD finger protein 14)
- Fbn1 (fibrillin 1)
- Slc2a10 (solute carrier family 2 (facilitated glucose transporter), member 10)
- Rnf213 (ring finger protein 213)
- Nabp2 (nucleic acid binding protein 2)
- Glce (glucuronyl C5-epimerase)
- Timp3 (tissue inhibitor of metalloproteinase 3)
- Slc35c1 (solute carrier family 35, member C1)
- Cebpa (CCAAT/enhancer binding protein alpha)
- Rab38 (RAB38, member RAS oncogene family)
- Rcn3 (reticulocalbin 3, EF-hand calcium binding domain)
- Crb3 (crumbs family member 3)
- Tmem241
- Socs1 (suppressor of cytokine signaling 1)

Gene list: MP_ABNORMAL_PULMONARY_ALVEOLUS_WALL_MORPHOLOGY
any structural anomaly in the tissue that encloses the alveolar space of the lung
Exact source: MP:0010903
